# filamin binding

Organism: Sus scrofa
Source: Gene Ontology annotations
Aspect: molecular function
Evidence codes: IBA biological aspect of ancestor; IEA electronic annotation

Binding to a filamin, any member of a family of high molecular mass cytoskeletal proteins that crosslink actin filaments to form networks and stress fibers. Filamins contain an amino-terminal alpha-actinin-like actin binding domain, which is followed by a rod-domain composed of 4 to 24 100-residue repetitive segments including a carboxy-terminal dimerization domain.

Genes annotated directly (3):
- RFLNB (refilin B): enables, IEA; IBA
- FBLIM1 (filamin binding LIM protein 1): enables, IBA; IEA
- RFLNA (refilin A): enables, IEA; IBA

Genes annotated directly: enables, IEA (5):
DPYSL3, SYNPO2, MICALL2, NEBL, HSPB7

Identifier: GO:0031005
Synonyms: filamin C binding; filamin-B binding
Parent terms: is a cytoskeletal protein binding
